GO term: ectodermal cell differentiation
Species: Canis lupus familiaris
Database: Gene Ontology annotations
Description: The process in which relatively unspecialized cells acquire specialized structural and/or functional features of an ectodermal cell. Differentiation includes the processes involved in commitment of a cell to a specific fate.
Identifier: GO:0010668
Parent terms: is a cell differentiation; part of ectoderm development
Aspect: biological process
Evidence codes: IEA electronic annotation

Genes annotated directly (1):
- ITGAM (integrin subunit alpha M): involved in, IEA
